# Golgi to vacuole transport

Organism: Candida dubliniensis CD36
Source: Gene Ontology annotations
Aspect: biological process
Evidence codes: IEA electronic annotation

The directed movement of substances from the Golgi to the vacuole.

Genes annotated directly (2):
- BUD7 (exomer complex subunit): acts upstream of or within, IEA
- PEP1 (type I sorting receptor): acts upstream of or within, IEA

Identifier: GO:0006896
Synonyms: Golgi to vacuole vesicle-mediated transport
Parent terms: is a post-Golgi vesicle-mediated transport; is a vacuolar transport
